# GET complex

Organism: Bos taurus
Source: Gene Ontology annotations
Aspect: cellular component
Evidence codes: IBA biological aspect of ancestor; IEA electronic annotation; ISS sequence or structural similarity

An endoplasmic reticulum protein-containing complex that is conserved in eukaryotics and that mediates the insertion of tail-anchored proteins into the ER membrane. In yeast, includes Get1p, Get2p and Get3p proteins.

Genes annotated directly (4):
- ASNA1: part of, IEA
- CAMLG (calcium modulating ligand): part of, IEA
- GET1 (guided entry of tail-anchored proteins factor 1): part of, IEA; IBA
- GET3 (guided entry of tail-anchored proteins factor 3, ATPase): part of, ISS; IBA; IEA

Identifier: GO:0043529
Parent terms: is a endoplasmic reticulum protein-containing complex
